Organism: Danio rerio
Source: ZFIN single-gene phenotypes, by affected structure or process
Aspect: zebrafish anatomy
Further genes annotated only to more specific terms: 751

Genes whose perturbation gives this phenotype (135):
- acsl4b (acyl-CoA synthetase long chain family member 4b): (decreased amount) WT + MO1-acsl4b ZDB-PUB-180929-4
- acvr2ba (activin A receptor type 2Ba): (mislocalised laterally) WT + MO1-acvr2ba ZDB-PUB-050701-3
- adarb1a (adenosine deaminase RNA specific B1a): (decreased size) WT + MO2-adarb1a ZDB-PUB-140514-8; (absent) WT + MO1-adarb1a ZDB-PUB-140514-8; (absent) WT + MO1-adarb1a + MO4-tp53 ZDB-PUB-140514-8
- aldh1a2 (aldehyde dehydrogenase 1 family, member A2): (absent) aldh1a2<u11/u11> ZDB-PUB-020820-12; (absent) ba2Tg + MO8-aldh1a2 ZDB-PUB-170214-1
- b4galt7 (beta-1,4-galactosyltransferase 7): (decreased size) b4galt7<cmg47/cmg47> (AB) ZDB-PUB-191223-18; (decreased size) AB + MO2-b4galt7 ZDB-PUB-191223-18; (absent) AB + MO2-b4galt7 ZDB-PUB-191223-18; 2 more
- barx1 (BARX homeobox 1): (decreased size) EKW + MO1-barx1 ZDB-PUB-080707-2; (decreased size) EKW + MO1-barx1 + MO2-barx1 ZDB-PUB-080707-2; (joint increased amount) barx1<fh331/fh331> ZDB-PUB-130703-13; 2 more
- cam: (hypoplastic) cam<cz32/cz32> (AB) ZDB-PUB-080902-16
- chd7 (chromodomain helicase DNA binding protein 7): (neural crest cell decreased amount) AB + MO2-chd7 ZDB-PUB-180122-2; (malformed) y1Tg + MO1-chd7 ZDB-PUB-120301-9; (decreased amount) y1Tg + MO1-chd7 ZDB-PUB-120301-9; 2 more
- chm (CHM Rab escort protein): (morphology) chm<rk10/rk10> (TL) ZDB-PUB-170224-2; (decreased amount) chm<rk10/rk10> (TL) ZDB-PUB-170224-2
- col11a2 (collagen, type XI, alpha 2): (aplastic) WT + MO1-col11a2 ZDB-PUB-090731-13
- coro1ca (coronin 1Ca): (morphology) y1Tg + MO1-coro1ca ZDB-PUB-140731-3
- ctcf (CCCTC-binding factor (zinc finger protein)): (increased distribution) ctcf<upo370/upo370> ZDB-PUB-210915-2
- cygb1 (cytoglobin 1): (decreased amount) cygb1<sud20/sud20> (RW) ZDB-PUB-201229-21; (decreased distribution) cygb1<sud20/sud20> (RW) ZDB-PUB-201229-21
- cyp26b1 (cytochrome P450 family 26 subfamily B member 1): (malformed) WT + MO3-cyp26b1 ZDB-PUB-070711-40; (aplastic) WT + MO3-cyp26b1 ZDB-PUB-070711-40
- cyp26c1 (cytochrome P450 family 26 subfamily C member 1): (morphology) AB/TL + MO4-cyp26c1 ZDB-PUB-161120-4
- dio3b (iodothyronine deiodinase 3b): (increased amount) WT + MO1-dio3b ZDB-PUB-121205-29; (decreased amount) WT + MO1-dio3b ZDB-PUB-121205-29
- dmrt2b (doublesex and mab-3 related transcription factor 2b): (neural crest decreased amount) dmrt2b<ioz21/ioz21> (TU) ZDB-PUB-181021-1; (cranial neural crest decreased amount) y1Tg + MO3-dmrt2b ZDB-PUB-181021-1; (cranial neural crest decreased amount) TU + MO3-dmrt2b ZDB-PUB-181021-1; 7 more
- dvl2 (dishevelled segment polarity protein 2): (protruding) dvl2<sdu15/sdu15> ZDB-PUB-180807-5
- dyrk1b (dual specificity tyrosine phosphorylation regulated kinase 1B): (physical object quality) WT + MO1-dyrk1b ZDB-PUB-091221-23
- edn1 (endothelin 1): (ventral region increased amount) edn1<tf216b/tf216b> ZDB-PUB-160409-4; (neural crest cell increased amount) edn1<tf216b/tf216b> ZDB-PUB-160409-4; (ventral region decreased amount) edn1<tf216b/tf216b> ZDB-PUB-160409-4; 2 more
- eftud2 (elongation factor Tu GTP binding domain containing 2): (apoptotic process increased occurrence) eftud2<mw704/mw704> ZDB-PUB-150630-11
- eif3ea (eukaryotic translation initiation factor 3, subunit E, a): (aplastic) WT + MO1-eif3ea ZDB-PUB-071001-14
- esf1 (ESF1 nucleolar pre-rRNA processing protein): (migratory cranial neural crest decreased amount) esf1<ouc3/ouc3> (TU) ZDB-PUB-180804-5; (decreased amount) esf1<ouc5/ouc5>; y1Tg ZDB-PUB-180804-5; (decreased amount) esf1<ouc4/ouc4>; y1Tg ZDB-PUB-180804-5; 6 more
- ezh2 (enhancer of zeste 2 polycomb repressive complex 2 subunit): (absent) ezh2<hu5670/hu5670> ZDB-PUB-190907-2; (artery absent) ezh2<hu5670/hu5670> ZDB-PUB-160506-10
- faf1 (Fas associated factor 1): (cranial neural crest mislocalised) y1Tg + MO1-faf1 + MO5-tp53 ZDB-PUB-110214-3; (cranial neural crest mislocalised) y1Tg + MO2-faf1 + MO5-tp53 ZDB-PUB-110214-3
- fgf8a (fibroblast growth factor 8a): (morphology) fgf8a<ti282a/ti282a> ZDB-PUB-070629-17; (blood vessel absent) fgf8a<ti282a/ti282a> ZDB-PUB-000104-3
- foxi1 (forkhead box i1): (has fewer parts of type neuron) foxi1<m809/m809> ZDB-PUB-990416-2; (anterior-posterior axis decreased length) foxi1<em1/em1> ZDB-PUB-030606-1; (morphology) foxi1<em1/em1> ZDB-PUB-030606-1
- fscn1a (fascin actin-bundling protein 1a): (decreased size) ir937Tg + MO1-fscn1a + MO4-tp53 ZDB-PUB-161224-16
- fto (FTO alpha-ketoglutarate dependent dioxygenase): (decreased width) AB/TL + MO2-fto ZDB-PUB-140415-24; (decreased width) AB/TL + MO1-fto ZDB-PUB-140415-24
- furina (furin, paired basic amino acid cleaving enzyme a): (branching involved in blood vessel morphogenesis decreased process quality) furina<pku338/pku338>; s843Tg/s843Tg ZDB-PUB-211009-4; (joint absent) furina<tg419/tg419> ZDB-PUB-130703-13; (branching involved in blood vessel morphogenesis decreased process quality) furina<pku336/pku336>; s843Tg/s843Tg ZDB-PUB-211009-4
- furinb (furin, paired basic amino acid cleaving enzyme b): (malformed) furinb<s741/s741> ZDB-PUB-220827-35
- gldc (glycine decarboxylase): (decreased amount) WT + MO1-gldc + MO2-gldc ZDB-PUB-221224-9
- gmds (GDP-mannose 4,6-dehydratase): (vascular associated smooth muscle cell decreased amount) gmds<nfl2/nfl2>; ca2Tg (AB) ZDB-PUB-210818-1
- greb1l (GREB1 like retinoic acid receptor coactivator): (posterior-most region hypoplastic) greb1l<sa1260/sa1260> (TL) ZDB-PUB-120207-1
- gria2a (glutamate ionotropic receptor AMPA type subunit 2a): (absent) WT + MO1-gria2a ZDB-PUB-140514-8; (absent) WT + MO1-gria2a + MO4-tp53 ZDB-PUB-140514-8
- h3-3a (H3.3 histone A): (mesenchyme condensation cell decreased amount) h3f3a<db1092/db1092>; y1Tg ZDB-PUB-121012-9
- hgfa (hepatocyte growth factor a): (axonogenesis involved in innervation delayed) hgfa<fh528/fh528>; ch103Tg ZDB-PUB-200422-2
- hmx1 (H6 family homeobox 1): (decreased amount) hmx1<iro3/iro3> ZDB-PUB-210120-23; (decreased distribution) hmx1<iro3/iro3> ZDB-PUB-210120-23
- hspa8 (heat shock protein 8): (IRE1-mediated unfolded protein response increased occurrence) hspa8<ouc8/ouc8> ZDB-PUB-221018-40; (regulation of signal transduction by p53 class mediator increased occurrence) hspa8<ouc8/ouc8> ZDB-PUB-221018-40; (cellular response to unfolded protein increased occurrence) hspa8<ouc8/ouc8> ZDB-PUB-221018-40
- ids (iduronate 2-sulfatase): (chondrocyte decreased amount) AB + MO1-ids ZDB-PUB-201025-1
- igfbp3 (insulin like growth factor binding protein 3): (non-functional) WT + MO2-igfbp3 ZDB-PUB-110524-1
- il10 (interleukin 10): (increased thickness) il10<e46/e46> ZDB-PUB-200710-18
- inka1a (inka box actin regulator 1a): (cranial cartilage decreased size) WT + MO1-inka1a ZDB-PUB-070303-29
- jag1b (jagged canonical Notch ligand 1b): (increased distribution) jag1b<b1105/b1105> ZDB-PUB-160409-4
- jas: (decreased length) jas<cz18/cz18> (AB) ZDB-PUB-080902-16
- kat2b (lysine acetyltransferase 2B): (neural crest cell disorganized) kat2b<co1008/co1008>; zf566Tg ZDB-PUB-181115-3; (neural crest cell decreased amount) kat2b<co1008/co1008>; zf566Tg ZDB-PUB-181115-3
- mafba (MAF bZIP transcription factor Ba): (cartilage element malformed) mafba<b337/b337> (AB) ZDB-PUB-980120-2
- mafbb (v-maf avian musculoaponeurotic fibrosarcoma oncogene homolog Bb): (increased distribution) mafbb<zf3556/+> (AB) ZDB-PUB-210407-42; (increased distribution) mafbb<zf3556/zf3556> (AB) ZDB-PUB-210407-42; (increased distribution) mafbb<zf3556/zf3556>; zf3555Tg (AB) ZDB-PUB-210407-42
- matn1 (matrilin 1): (cartilage element immature) WT + MO3-matn1 ZDB-PUB-140123-12
- mecom (MDS1 and EVI1 complex locus): (Wnt signalosome increased amount) mecom<co1005/co1005>; ia5Tg/ia5Tg; y1Tg/y1Tg ZDB-PUB-220225-2; (decreased distribution) mecom<co1005/co1005> ZDB-PUB-200212-13
- med14 (mediator complex subunit 14): (decreased amount) med14<s231/s231> ZDB-PUB-151111-3
- met (MET proto-oncogene, receptor tyrosine kinase): (axonogenesis involved in innervation delayed) met<fh533/fh533>; fh474Tg ZDB-PUB-200422-2
- mir1-1 (microRNA 1-1): (absent) mir1-1<zf3464/zf3464> (TU) ZDB-PUB-210309-7
- mir27a (microRNA 27a): (decreased amount) y1Tg + MO2-mir27a ZDB-PUB-170621-12; (decreased distribution) y1Tg + MO2-mir27a ZDB-PUB-170621-12; (absent) AB + MO2-mir27a ZDB-PUB-170621-12; 6 more
- mynn (myoneurin): (absent) mynn<ioz054Gt/ioz054Gt>; y1Tg ZDB-PUB-220622-19; (increased distribution) mynn<ioz054Gt/ioz054Gt> ZDB-PUB-220622-19; (chondroblast decreased distribution) mynn<ioz054Gt/ioz054Gt>; y1Tg ZDB-PUB-220622-19; 7 more
- myo1ha (myosin IHa): (decreased amount) TU + MO1-myo1ha ZDB-PUB-180710-16
- myo1hb (myosin IHb): (decreased amount) TU + MO1-myo1hb ZDB-PUB-180710-16
- nfe2 (nuclear factor, erythroid 2): (morphology) WT + MO2-nfe2 ZDB-PUB-131216-1; (morphology) WT + MO1-nfe2 ZDB-PUB-131216-1
- nfybb (nuclear transcription factor Y, beta b): (hypoplastic) WT + MO1-nfybb ZDB-PUB-090518-22
- nkx2-3 (NK2 homeobox 3): (increased distribution) TU + MO2-nkx2.3 ZDB-PUB-231201-6
- nkx2-5 (NK2 homeobox 5): (decreased distribution) WT + MO2-nkx2.5 ZDB-PUB-170122-1; (ventral region decreased distribution) co10Tg + MO2-nkx2.5 ZDB-PUB-170122-1; (increased distribution) WT + MO2-nkx2.5 ZDB-PUB-170122-1
- nnt (nicotinamide nucleotide transhydrogenase): (apoptotic process increased occurrence) nnt<au111/au111>; y1Tg (AB) ZDB-PUB-230627-36
- nog3 (noggin 3): (decreased size) WT + MO1-nog3 ZDB-PUB-140424-4; (absent) WT + MO1-nog3 ZDB-PUB-140424-4; (apoptotic process increased process quality) y1Tg + MO1-nog3 ZDB-PUB-140424-4
- nolc1 (nucleolar and coiled-body phosphoprotein 1): (decreased size) WT + MO1-nolc1 + MO2-nolc1 ZDB-PUB-120202-16
- nom1 (nucleolar protein with MIF4G domain 1): (malformed) nom1<zf591/zf591> ZDB-PUB-140627-4
- nomo (nodal modulator): (decreased distribution) nomo<zf3106/zf3106> ZDB-PUB-181213-5
- nr2f1a (nuclear receptor subfamily 2, group F, member 1a): (absent) nr2f1a<el512/el512> ZDB-PUB-171122-3
- nup107 (nucleoporin 107): (malformed) nup107<tsu068Gt/tsu068Gt> ZDB-PUB-140513-356; (chondroblast has fewer parts of type chondroblast nuclear pore) nup107<tsu068Gt/tsu068Gt> (AB) ZDB-PUB-120927-15; (nuclear pore aggregated) nup107<tsu068Gt/tsu068Gt> (AB) ZDB-PUB-120927-15
- nup62l (nucleoporin 62 like): (absent) nup62l<zf3224/zf3224> (AB) ZDB-PUB-190908-1; (increased amount) nup62l<zf3224/zf3224> (AB) ZDB-PUB-190908-1; (apoptotic process increased process quality) nup62l<zf3224/zf3224> (AB) ZDB-PUB-190908-1; 3 more
- olfm2a (olfactomedin 2a): (aplastic) WT + MO2-olfm2a ZDB-PUB-071129-2
- p2rx3a (purinergic receptor P2X, ligand-gated ion channel, 3a): (malformed) WT + MO1-p2rx3a ZDB-PUB-090622-4
- pak1 (p21 protein (Cdc42/Rac)-activated kinase 1): (morphology) WT + MO2-pak1 ZDB-PUB-140516-11
- pax3a (paired box 3a): (muscle aplastic) WT + MO2-pax3a ZDB-PUB-090505-16
- pbx1a (pre-B-cell leukemia homeobox 1a): (physical object quality) WT + MO1-pbx1a ZDB-PUB-100202-11
- phf21ab (PHD finger protein 21Ab): (capillary hypoplastic) s843Tg + MO1-phf21ab ZDB-PUB-120718-1
- phox2a (paired like homeobox 2A): (norepinephrine secreting cell absent) phox2a<m811/m811> ZDB-PUB-991129-3; (norepinephrine secreting cell absent) phox2a<m812/m812> ZDB-PUB-991129-3; (has fewer parts of type neuron) phox2a<m812/m812> ZDB-PUB-990416-2; 2 more
- pitx2 (paired-like homeodomain 2): (malformed) WT + MO4-pitx2 ZDB-PUB-120207-8
- poc1b (POC1 centriolar protein B): (aplastic) WT + MO1-poc1b ZDB-PUB-091221-11
- polr1a (RNA polymerase I subunit A): (cell population proliferation decreased occurrence) polr1a<hi3639Tg/hi3639Tg> ZDB-PUB-180512-7; (migratory cranial neural crest cell decreased amount) polr1a<hi3639Tg/hi3639Tg> ZDB-PUB-180512-7
- polr1c (RNA polymerase I and III subunit C): (neural crest cell decreased distribution) polr1c<hi1124Tg/hi1124Tg> ZDB-PUB-160725-1; (apoptotic) polr1c<hi1124Tg/hi1124Tg> ZDB-PUB-160315-7; (decreased amount) AB + MO1-polr1c ZDB-PUB-160315-7; 5 more
- polr1d (RNA polymerase I and III subunit D): (neural crest cell spatial pattern) polr1d<hi2393Tg/hi2393Tg> ZDB-PUB-160725-1; (neural crest cell decreased distribution) polr1d<hi2393Tg/hi2393Tg> ZDB-PUB-160725-1; (hypoplastic) polr1d<hi2393Tg/hi2393Tg>; y1Tg ZDB-PUB-160725-1
- polr3b (polymerase (RNA) III (DNA directed) polypeptide B): (decreased size) polr3b<m74/m74> ZDB-PUB-071210-2
- polr3k (polymerase (RNA) III (DNA directed) polypeptide K): (decreased size) WT + MO1-polr3k ZDB-PUB-071210-2
- ponzr1 (plac8 onzin related protein 1): (aplastic) WT + MO1-ponzr1 ZDB-PUB-120127-1; (aplastic) WT + MO2-ponzr1 ZDB-PUB-120127-1
- prdm16 (PR domain containing 16): (Wnt signalosome decreased amount) prdm16<co1006/co1006>; ia5Tg/ia5Tg; y1Tg/y1Tg ZDB-PUB-220225-2; (decreased distribution) prdm16<co1006/co1006> ZDB-PUB-200212-13
- prdm1a (PR domain containing 1a, with ZNF domain): (cell population proliferation decreased occurrence) prdm1a<m805/m805> ZDB-PUB-150327-6; (physical object quality) prdm1a<m805/m805> ZDB-PUB-090929-9; (decreased amount) prdm1a<m805/m805> ZDB-PUB-240309-3; 1 more
- psmb1 (proteasome 20S subunit beta 1): (apoptotic process increased occurrence) psmb1<hi2939Tg/hi2939Tg> ZDB-PUB-221209-7
- ptpn21 (protein tyrosine phosphatase non-receptor type 21): (decreased length) WT + MO1-ptpn21 ZDB-PUB-071001-19; (cell increased mass density) WT + MO1-ptpn21 ZDB-PUB-071001-19
- ptpn6 (protein tyrosine phosphatase non-receptor type 6): (accumulation neutrophil) ptpn6<hu12408/+>; i114Tg (TL) ZDB-PUB-230117-7; (accumulation neutrophil) ptpn6<hu12408/hu12408> (TL) ZDB-PUB-230117-7; (neutrophil increased distribution) ptpn6<hu12408/hu12408>; i114Tg (TL) ZDB-PUB-230117-7
- rad21a (RAD21 cohesin complex component a): (disorganized) ba2Tg + MO2-rad21a ZDB-PUB-151001-6; (aplastic) ba2Tg + MO2-rad21a ZDB-PUB-151001-6; (morphology) ba2Tg + MO2-rad21a ZDB-PUB-151001-6; 3 more
- radil (Ras association and DIL domains): (decreased size) WT + MO1-radil ZDB-PUB-070827-2
- rbck1 (RanBP-type and C3HC4-type zinc finger containing 1): (decreased size) WT + MO1-rbck1 ZDB-PUB-101027-15; (disorganized) WT + MO1-rbck1 ZDB-PUB-101027-15
- rbms3 (RNA binding motif, single stranded interacting protein): (chondrocyte differentiation decreased process quality) WT + MO1-rbms3 ZDB-PUB-121102-28; (chondrocyte differentiated) WT + MO1-rbms3 ZDB-PUB-121102-28; (cell population proliferation decreased occurrence) ba4Tg + MO1-rbms3 ZDB-PUB-121102-28; 1 more
- rerea (arginine-glutamic acid dipeptide (RE) repeats a): (morphology) rerea<tb210/tb210> ZDB-PUB-070629-17
- ripply3 (ripply transcriptional repressor 3): (anatomical region absent) ripply3<ci1010/ci1010> ZDB-PUB-190516-21
- rmrp: (chondrocyte increased amount) rmrp<zf3563/zf3563> ZDB-PUB-190627-12; (increased amount) rmrp<zf3563/zf3563> ZDB-PUB-190627-12
- rnf2 (ring finger protein 2): (apoptotic) rnf2<ibl30/ibl30> ZDB-PUB-130927-13; (chondrocyte undifferentiated) rnf2<ibl31/ibl31> ZDB-PUB-130927-13; (apoptotic) rnf2<ibl31/ibl31> ZDB-PUB-130927-13; 1 more
- sart3 (spliceosome associated factor 3, U4/U6 recycling protein): (malformed) sart3<cz3/cz3> (AB) ZDB-PUB-070413-2
- scfd1 (sec1 family domain containing 1): (apoptotic process increased occurrence) scfd1<nju201Gt/nju201Gt> ZDB-PUB-161117-1; (increased distribution) scfd1<nju201Gt/nju201Gt> ZDB-PUB-161117-1; (increased amount) scfd1<nju201Gt/nju201Gt> ZDB-PUB-161117-1
- sema3e (sema domain, immunoglobulin domain (Ig), short basic domain, secreted, (semaphorin) 3E): (neural crest cell decreased amount) WT + MO3-sema3e ZDB-PUB-190830-17
- sf3b1 (splicing factor 3b, subunit 1): (morphology) sf3b1<b460/b460> ZDB-PUB-120510-6
- shrprbck1r (sharpin and rbck1 related): (disorganized) WT + MO2-shrprbck1r ZDB-PUB-101027-15; (decreased size) WT + MO2-shrprbck1r ZDB-PUB-101027-15; (decreased amount) WT + MO2-shrprbck1r ZDB-PUB-101027-15
- six1b (SIX homeobox 1b): (muscle aplastic) twu3Tg + MO1-six1b ZDB-PUB-090505-16
- smad1 (SMAD family member 1): (cellular quality) WT + MO1-smad1 ZDB-PUB-110316-14
- smad5 (SMAD family member 5): (malformed) smad5<b1100/b1100>; y1Tg ZDB-PUB-140429-9
- smarca4a (SWI/SNF related BAF chromatin remodeling complex subunit ATPase 4a): (decreased amount) smarca4a<s481/s481> ZDB-PUB-151111-3
- sox10 (SRY-box transcription factor 10): (chondrocyte decreased amount) TU + MO1-sox10 ZDB-PUB-160716-5; (neural crest cell decreased amount) TU + MO1-sox10 ZDB-PUB-160716-5
- sox32 (SRY-box transcription factor 32): (aplastic) sox32<ta56/ta56> ZDB-PUB-001017-2; (absent) WT + MO2-sox32 ZDB-PUB-200125-2
- sumf1 (sulfatase modifying factor 1): (chondrocyte disorganized) sumf1<la015919Tg/la015919Tg> (TL) ZDB-PUB-220622-49
- tbx1 (T-box transcription factor 1): (absent) tbx1<tu285/tu285> ZDB-PUB-180802-10; (aplastic) tbx1<tu285/tu285> ZDB-PUB-001017-2; (artery morphology) tbx1<tu285/tu285>; la116Tg ZDB-PUB-180802-10; 6 more
- tbx2a (T-box transcription factor 2a): (malformed) WT + MO4-tbx2a ZDB-PUB-131119-6; (malformed) WT + MO3-tbx2a ZDB-PUB-131119-6; (malformed) WT + MO4-tbx2a + MO4-tp53 ZDB-PUB-131119-6; 4 more
- tfap2a (transcription factor AP-2 alpha): (decreased amount) tfap2a<m819/+>; tfap2a<nt30/+> ZDB-PUB-190605-5; (decreased amount) tfap2a<nt30/nt30> ZDB-PUB-190605-5; (malformed) tfap2a<nt30/nt30> ZDB-PUB-190605-5
- tgfb3 (transforming growth factor, beta 3): (apoptotic) y1Tg + MO1-tgfb3 + MO2-tgfb3 ZDB-PUB-100427-5
- thraa (thyroid hormone receptor alpha a): (muscle morphology) WT + MO2-thraa ZDB-PUB-121205-29; (decreased amount) WT + MO2-thraa ZDB-PUB-121205-29
- tinagl1 (tubulointerstitial nephritis antigen-like 1): (neural crest cell decreased distribution) TU + MO2-tinagl1 ZDB-PUB-160601-3
- tp73 (tumor protein p73): (malformed) WT + MO3-tp73 ZDB-PUB-041116-1
- traf7 (TNF receptor-associated factor 7): (decreased amount) vu234Tg/vu234Tg; zn1Tg/zn1Tg + MO1-traf7 ZDB-PUB-230413-50; (disorganized) vu234Tg/vu234Tg; zn1Tg/zn1Tg + MO1-traf7 ZDB-PUB-230413-50
- trnt1 (tRNA nucleotidyl transferase, CCA-adding, 1): (morphology) trnt1<hg39/hg39> ZDB-PUB-180305-2; (morphology) trnt1<hg38/hg38> ZDB-PUB-180305-2
- trrap (transformation/transcription domain-associated protein): (ventral region decreased distribution) trrap<uy45/uy45> ZDB-PUB-211224-4
- tsr2 (TSR2 ribosome maturation factor): (shape) tsr2<hi1116aTg/hi1116aTg> ZDB-PUB-020521-9
- uchl3 (ubiquitin carboxyl-terminal esterase L3 (ubiquitin thiolesterase)): (decreased distribution) AB + MO1-uchl3 ZDB-PUB-170430-8
- ugdh (UDP-glucose 6-dehydrogenase): (morphology) ugdh<m151/m151> ZDB-PUB-010912-9
- vdrb (vitamin D receptor b): (increased amount) AB + MO2-vdrb + MO4-tp53 ZDB-PUB-190627-2
- vgll2a (vestigial-like family member 2a): (morphology) WT + MO2-vgll2a ZDB-PUB-110713-55
- vwa1 (von Willebrand factor A domain containing 1): (chondrocyte organization quality) WT + MO1-vwa1 + MO4-tp53 ZDB-PUB-201006-3; (decreased distribution) vwa1<pkm101/pkm101> (TU) ZDB-PUB-230429-51; (decreased distribution) vwa1<pkm101/pkm101>; ba2Tg (TU) ZDB-PUB-230429-51; 2 more
- wdr43 (WD repeat domain 43): (morphology) wdr43<tft001/tft001> ZDB-PUB-140410-25; (necrotic) wdr43<tft001/tft001> ZDB-PUB-140410-25; (physical object quality) wdr43<tft001/tft001>; y1Tg ZDB-PUB-140410-25
- wdr55 (WD repeat domain 55): (deformed) wdr55<hi2786bTg/hi2786bTg> ZDB-PUB-080908-13
- wls (Wnt ligand secretion mediator): (Wnt protein secretion decreased occurrence) AB + MO1-wls ZDB-PUB-150503-1; (cartilage development decreased process quality) AB + MO1-wls ZDB-PUB-150503-1; (cell population proliferation decreased occurrence) AB + MO1-wls ZDB-PUB-150503-1
- wnt5b (wingless-type MMTV integration site family, member 5b): (cartilage development decreased process quality) wnt5b<ti265/ti265> ZDB-PUB-150503-1; (cell population proliferation decreased occurrence) wnt5b<ti265/ti265> ZDB-PUB-150503-1
- wnt9b (wingless-type MMTV integration site family, member 9B): (decreased amount) AB + MO2-wnt9b ZDB-PUB-151112-9; (increased distribution) AB + MO2-wnt9b ZDB-PUB-151112-9
- zeb2b (zinc finger E-box binding homeobox 2b): (hypoplastic) ba2Tg + MO5-zeb2b ZDB-PUB-130322-38
- zfp36l2 (ZFP36 like 2 zinc finger CCCH-type): (decreased size) WT + MO1-zfp36l2 ZDB-PUB-240207-1
- zic2a (zic family member 2 (odd-paired homolog, Drosophila), a): (cellular quality) WT + MO3-zic2a ZDB-PUB-130610-54
- znf385c (zinc finger protein 385C): (apoptotic) WT + MO1-znf385c ZDB-PUB-150201-4
- zrsr2 (zinc finger (CCCH type), RNA-binding motif and serine/arginine rich 2): (atrophied) zrsr2<hg129/hg129> (NHGRI-1) ZDB-PUB-220924-21

Phenotype: pharyngeal arch
One of a series of paired bony or cartilaginous arches that develop along the lateral walls of the foregut. The pharyngeal arches have developmental contributions from endoderm, mesoderm, and neural crest cells and are separated by anterior lateral endoderm out-pockets known as pharyngeal pouches. There are seven pharyngeal arches.
Identifier: ZFA:0001306
Synonyms: pharyngeal arches
Parent terms: is a multi-tissue structure; part of head
Child terms with annotated genes: pharyngeal pouch (27); pharyngeal musculature (42); pharyngeal arch 2 (423); pharyngeal arch 1 (645); pharyngeal arch 3-7 (455); pharyngeal vasculature (40)
